# regulation of Wnt signaling pathway (GO:0030111)

Organism: Danio rerio
Source: FishEnrichr library GO Biological Process GeneRIF Predicted zscore
Set type: genes predicted for the term from their co-expression with genes already linked to it

Genes (116):
- nxt2 (nuclear transport factor 2-like export factor 2)
- cers2b (ceramide synthase 2b)
- elavl1a (ELAV like RNA binding protein 1a)
- bmp2b (bone morphogenetic protein 2b)
- nucleolin (nucleolin multifunctional protein)
- hes6 (hes family bHLH transcription factor 6)
- dhfr (dihydrofolate reductase)
- vgll4l (vestigial like 4 like)
- etv4 (ETS variant transcription factor 4)
- etsrp (ETS1-related protein)
- ddx27 (DEAD-box helicase 27)
- her8a (hairy-related 8a)
- kri1 (KRI1 homolog)
- tbx16 (T-box transcription factor 16)
- ror2 (receptor tyrosine kinase-like orphan receptor 2)
- smo (smoothened, frizzled class receptor)
- efnb2b (ephrin B2b)
- alcamb (activated leukocyte cell adhesion molecule b)
- gbx1 (gastrulation brain homeobox 1)
- gata2a (GATA binding protein 2a)
- utp25 (UTP25 small subunit processor component)
- dkc1 (dyskerin pseudouridine synthase 1)
- eif4ebp3l (eukaryotic translation initiation factor 4E binding protein 3, like)
- smarca4a (SWI/SNF related BAF chromatin remodeling complex subunit ATPase 4a)
- dvl2 (dishevelled segment polarity protein 2)
- sp5l (Sp5 transcription factor-like)
- arf5 (ADP-ribosylation factor 5)
- ctcf (CCCTC-binding factor (zinc finger protein))
- fbl (fibrillarin rRNA 2'-O-methyltransferase)
- metap2b (methionyl aminopeptidase 2b)
- cxcr4a (C-X-C motif chemokine receptor 4a)
- fgf8a (fibroblast growth factor 8a)
- cdkn1ca (cyclin dependent kinase inhibitor 1Ca)
- apela (apelin receptor early endogenous ligand)
- id1 (inhibitor of DNA binding 1, HLH protein)
- hcfc1a (host cell factor C1a)
- cenpw (centromere protein W)
- foxi1 (forkhead box i1)
- sall4 (spalt-like transcription factor 4)
- wnt11 (wingless-type MMTV integration site family, member 11)
- dld (deltaD)
- her1 (hairy-related 1)
- brd2a (bromodomain containing 2a)
- psenen (presenilin enhancer, gamma-secretase subunit)
- itga5 (integrin subunit alpha 5)
- msgn1 (mesogenin 1)
- tp53 (tumor protein p53)
- plrg1 (pleiotropic regulator 1)
- dpy30 (dpy-30 histone methyltransferase complex regulatory subunit)
- ssrp1a (structure specific recognition protein 1a)
- olig4 (oligodendrocyte transcription factor 4)
- hspb1 (heat shock protein family B (small) member 1)
- pcna (proliferating cell nuclear antigen)
- chd7 (chromodomain helicase DNA binding protein 7)
- sox19a (SRY-box transcription factor 19a)
- nop10 (NOP10 ribonucleoprotein homolog (yeast))
- tbxta (T-box transcription factor Ta)
- szl (sizzled)
- hdac1 (histone deacetylase 1)
- asb11 (ankyrin repeat and SOCS box containing 11)
- ruvbl2 (RuvB-like AAA ATPase 2)
- slc43a1a (solute carrier family 43 member 1a)
- tdgf1 (teratocarcinoma-derived growth factor 1)
- sfrp1a (secreted frizzled-related protein 1a)
- yap1 (Yes1 associated transcriptional regulator)
- sae1 (SUMO1 activating enzyme subunit 1)
- gpc4 (glypican 4)
- ezh2 (enhancer of zeste 2 polycomb repressive complex 2 subunit)
- foxh1 (forkhead box H1)
- rac1a (Rac family small GTPase 1a)
- hes3 (hes family bHLH transcription factor 3)
- cdc25b (cell division cycle 25B)
- leo1 (LEO1 component of Paf1/RNA polymerase II complex)
- igf2bp1 (insulin like growth factor 2 mRNA binding protein 1)
- pip5k1aa (phosphatidylinositol-4-phosphate 5-kinase, type I, alpha, a)
- nog1 (noggin 1)
- stm (starmaker)
- bmp4 (bone morphogenetic protein 4)
- cdx4 (caudal type homeobox 4)
- bmp7a (bone morphogenetic protein 7a)
- arf1 (ARF GTPase 1)
- frem1b (Fras1 related extracellular matrix 1b)
- pou5f3 (POU domain, class 5, transcription factor 3)
- ccnd1 (cyclin D1)
- sox3 (SRY-box transcription factor 3)
- wnt5b (wingless-type MMTV integration site family, member 5b)
- amotl2a (angiomotin like 2a)
- irx7 (iroquois homeobox 7)
- dhx16 (DEAH-box helicase 16)
- slc16a1b (solute carrier family 16 member 1b)
- selenoh (selenoprotein H)
- lbr (lamin B receptor)
- gar1 (GAR1 ribonucleoprotein)
- sox11a (SRY-box transcription factor 11a)
- akap12b (A-kinase anchoring protein 12b)
- snai1a (snail family zinc finger 1a)
- her7 (hairy and enhancer of split related-7)
- rap1aa (RAP1A, member of RAS oncogene family a)
- pbx4 (pre-B-cell leukemia transcription factor 4)
- mych (myelocytomatosis oncogene homolog)
- ddx39ab (DExD-box helicase 39Ab)
- her5 (hairy-related 5)
- etv5b (ETS variant transcription factor 5b)
- vangl2 (VANGL planar cell polarity protein 2)
- vox (ventral homeobox)
- snw1 (SNW domain containing 1)
- aplnrb (apelin receptor b)
- cyp26a1 (cytochrome P450 family 26 subfamily A member 1)
- ryk (receptor like tyrosine kinase)
- wls (Wnt ligand secretion mediator)
- lft1 (lefty1)
- snu13b (SNU13 homolog, small nuclear ribonucleoprotein b (U4/U6.U5))
- nipblb (NIPBL cohesin loading factor b)
- esco2 (establishment of sister chromatid cohesion N-acetyltransferase 2)
- crabp2b (cellular retinoic acid binding protein 2, b)
- gsc (goosecoid)
